Set: vascular sprouts
Species: Danio rerio
Database: FishEnrichr library Anatomy GeneRIF Predicted zscore
Set type: genes predicted for the term from their co-expression with genes already linked to it

Genes (41):
rap1b, sox7, flt4, foxc1a, mafba, egfl7, fzd2, ren, ehd1b, etsrp, tgfb1b, cdh5, klf2b, iqgap2, fn1a, sox18, hnf1ba, ddc, klf6a, rpl36, cemip2, acvrl1, cd2ap, lmo2, fhl1b,
urp1, slc3a2a, myo1cb, dusp6, cxcl12a, aqp1a.1, ahr2, hey2, cav1, scarb2a, stc1l, slc26a6l1, nrarpa, tmsb4x, frem1b, aldh1a2
